Relations of Homo sapiens JAZF1 in MSigDB transcription factor motif sets, through Pathway Commons

JAZF1 has its expression controlled by AHR; GFI1; JUN; MAFG; MAZ; MECOM; MEF2A; MYOD1; NF1; NFE2; NFE2L1; ONECUT1; POU2F1; POU3F1; PRRX2; TCF3; ZHX2.